Organism: Drosophila melanogaster
Source: FlyBase phenotype annotations (phenotypic class, or the anatomical structure affected)

Genes whose perturbation gives this phenotype (4):
- iPLA2-VIA (calcium-independent phospholipase A2 VIA): iPLA2-VIA<Δ174> (adult stage, progressive) PMID:29909971
- Pect (Phosphoethanolamine cytidylyltransferase): Pect<omb593> (adult stage, progressive, somatic clone) PMID:30737130
- Idh3a (Isocitrate dehydrogenase 3a): Idh3a<1> (decreased number, somatic clone - tissue specific) PMID:29281828
- cac (cacophony): cac<J> (somatic clone) PMID:25811491; cac<F> (somatic clone) PMID:25811491

Phenotype: capitate projection
